# drug-induced hepatitis

Organism: Mus musculus
Source: Rat Genome Database disease ontology annotations
Evidence codes: IEP expression pattern; ISO sequence orthology

Liver disease lasting six months or more, caused by an adverse drug effect. The adverse effect may result from a direct toxic effect of a drug or metabolite, or an idiosyncratic response to a drug or metabolite.

Genes annotated directly (5):
- Cyp2e1 (cytochrome P450, family 2, subfamily e, polypeptide 1): ISO PMID:23619520
- Abcc2 (ATP-binding cassette, sub-family C member 2): susceptibility, ISO PMID:17502832
- Hmgcr (3-hydroxy-3-methylglutaryl-Coenzyme A reductase): ISO PMID:16140414
- Lpar1 (lysophosphatidic acid receptor 1): IEP PMID:12201952
- Mir22 (microRNA 22): IEP PMID:21750200

Shown not to apply (1):
- Abcc2 : no association, ISO PMID:22178260

Identifier: DOID:2044
Synonyms: chronic hepatitis, drug-induced; chronic hepatitis, drug-related; Drug-Induced Hepatitides; Drug-Induced Liver Injury, Chronic
Parent terms: is a Chemical and Drug Induced Liver Injury; is a Chronic Hepatitis
